CENPT (centromere protein T)
Homo sapiens, ChEA3 tissue library, heart

Content: genes co-expressed with the factor in samples of this tissue

Co-expressed genes (300):
PNKP, B3GAT3, DPM2, B4GALT3, TRABD, ATG4B, MAP2K2, FBXL6, PTDSS2, GDI1, DXO, RFNG, UBALD1, CDC37, NAT9, ANAPC2, TRMT2A, CHMP1A, PRR14, ITPA, PSMD13, CCS, BABAM1, TBCB, PSMC3,
ZNF408, SLC12A9, TPD52L2, PUF60, BAK1, EIF3G, R3HDM4, B4GALT2, CXXC1, PSMC5, FAM50A, LIME1, TELO2, EIF5A, SLC75A1, PSMD3, SUPT5H, ARF5, MED15, GPAT4, LZTR1, CDK5RAP3, AUP1, DRG2, ZBTB48,
STX10, CDK9, FAM193B, RING1, MRPL43, ZDHHC8, EGLN2, AGPAT1, TRAPPC14, ARL16, ZNF580, SSU72, PGAP3, NAA10, HDAC7, SIRT6, NHP2, YJU2B, NPEPL1, ABHD12, ZFPL1, REXO1, GIPC1, SART1, AGAP3,
POLD2, SMPD4, BCAR1, COASY, WDR83OS, WRAP73, GFUS, SIRT7, HARS1, PISD, DPH2, TADA3, CD2BP2, RBM42, DHPS, STRN4, PIP4P1, ATP6AP1, DDX49, NOC2L, ERI3, PPP1CA, PEF1, YIF1B, SELENOO,
PSMB4, RHOT2, UCK1, ZC3H3, AKAP17A, ZMYND19, DPH7, TEAD3, GNB2, RAB40C, MTG1, SGSM3, CUTA, FAAP100, GTF2H4, CSNK1D, C1orf159, PAXX, ZFTRAF1, GLI4, DHX16, LRCH4, INTS11, LMF2, ACD,
STARD3, IFI27L1, GPS1, RIC8A, PMPCA, ERCC3, MLST8, PPP4C, ADCK5, EIF3I, BACC1, GAK, SH3GLB2, DUS1L, HPS1, RPUSD1, SLC66A1, KPTN, BCAP31, TOP3B, YWHAH, RASSF1, APH1A, GPX1, HRAS,
ZNF598, TAF6, ERF, PSMB5, RPL35, UBL7, FBXL12, LRRC14, KIFC2, TMEM150A, ZFAND2B, AAMP, VPS28, ARMC6, BOP1, CNPY3, SCAF1, TMEM222, SMPD2, MRPL28, INTS15, WDR46, TAF1C, LMAN2, FKBP8,
QTRT1, ATAD3A, FAM32A, ASPSCR1, ARHGDIA, HDAC10, GIGYF1, ASCC2, NT5C, PRPF19, SKIC2, RHBDD3, GET4, TATDN2, ARHGEF1, NT5DC2, SEC24C, USP20, RHOC, PGAP6, AKT1S1, TRIR, STX5, GSS, INF2,
CTU2, FAM234A, SURF2, SH2B1, CHKB, BYSL, ELP6, LYPLA2, PIDD1, NCLN, SF3A2, KCTD17, PPP2R5D, TMEM208, SPHK2, MANBAL, MOGS, SLC39A1, POLDIP3, GMPPA, GRIPAP1, ARRDC1, MAP1S, PSMC4, PIN1,
URM1, SDF4, MVB12A, CD320, XAB2, CCM2, RGL2, CDIPT, TNPO2, CLASRP, AAR2, WASH3P, POLL, AGTRAP, TRMT61A, DDAH2, PIGQ, RXRB, HSD17B10, YKT6, SF3B5, UBAC2, PTMS, PCED1A, PFDN2,
NAXD, IGHMBP2, MUS81, VARS1, NELFB, MPND, BAP1, LAMTOR1, DTX3, ZGLP1, DRAP1, GPR137, NFKBIL1, VARS2, MED25, INPP5E, G6PC3, ERCC1, RELA, TUBG2, MED22, ISOC2, WDR5, GORASP1, BRMS1,
PRKRIP1, DGCR6L, TAF6L, SZRD1, EDC3, SHKBP1, AKR1A1, CLCN7, RANGRF, MAPK7, MTCH1, NAGK, OTUB1, TMEM214, MBD1, SERTAD3, TBC1D13, DCAF15, PSMB6, PRPF6, RP11-864I4.1, AP5Z1, TSSC4, PFDN6, RUSF1
